# microglial cell activation (GO:0001774)

Organism: Homo sapiens
Source: miEAA, GO Annotations indirect mature

microRNAs (220):
hsa-miR-4698, hsa-miR-34a-5p, hsa-miR-409-3p, hsa-miR-944, hsa-miR-25-5p, hsa-miR-548az-5p, hsa-miR-455-3p, hsa-miR-6886-3p, hsa-miR-664b-3p, hsa-miR-4527, hsa-miR-548ah-5p, hsa-miR-34c-5p, hsa-miR-548ar-3p, hsa-miR-340-5p, hsa-miR-7855-5p, hsa-miR-3908, hsa-miR-3132, hsa-miR-7111-3p, hsa-miR-190a-3p, hsa-miR-6511a-5p, hsa-miR-34b-3p, hsa-miR-7109-5p, hsa-miR-1238-3p, hsa-miR-4254, hsa-miR-5696,
hsa-miR-195-5p, hsa-miR-4731-5p, hsa-miR-5787, hsa-miR-3175, hsa-miR-520c-3p, hsa-miR-548e-3p, hsa-miR-583, hsa-miR-548q, hsa-miR-4706, hsa-let-7a-2-3p, hsa-miR-130a-3p, hsa-miR-424-5p, hsa-miR-3612, hsa-miR-146a-5p, hsa-miR-222-3p, hsa-miR-4486, hsa-miR-3688-3p, hsa-miR-3609, hsa-miR-425-5p, hsa-miR-6803-5p, hsa-miR-8485, hsa-miR-548a-3p, hsa-miR-3191-5p, hsa-miR-6777-5p, hsa-miR-7110-3p,
hsa-miR-4443, hsa-miR-485-5p, hsa-miR-8085, hsa-miR-3659, hsa-miR-532-3p, hsa-miR-1275, hsa-miR-938, hsa-miR-548as-3p, hsa-miR-605-5p, hsa-miR-15a-5p, hsa-miR-518a-5p, hsa-miR-15b-5p, hsa-miR-106b-5p, hsa-miR-6848-5p, hsa-miR-1283, hsa-miR-302b-5p, hsa-miR-3672, hsa-miR-1910-3p, hsa-miR-3157-3p, hsa-miR-4311, hsa-miR-573, hsa-miR-155-5p, hsa-miR-503-3p, hsa-miR-20a-5p, hsa-miR-6741-5p,
hsa-miR-6884-5p, hsa-miR-6764-3p, hsa-miR-1276, hsa-miR-3678-3p, hsa-miR-424-3p, hsa-miR-520h, hsa-let-7g-3p, hsa-miR-5692a, hsa-miR-527, hsa-miR-8063, hsa-miR-500a-5p, hsa-miR-3924, hsa-miR-135a-5p, hsa-miR-326, hsa-miR-551b-5p, hsa-miR-1237-5p, hsa-miR-548s, hsa-miR-181a-5p, hsa-miR-4312, hsa-miR-4786-5p, hsa-miR-484, hsa-miR-125a-5p, hsa-miR-27b-3p, hsa-miR-187-5p, hsa-miR-568,
hsa-miR-4292, hsa-miR-204-5p, hsa-miR-520a-5p, hsa-miR-6864-3p, hsa-miR-429, hsa-miR-16-5p, hsa-miR-26b-5p, hsa-miR-153-3p, hsa-miR-196a-5p, hsa-miR-3120-3p, hsa-miR-29b-3p, hsa-miR-143-3p, hsa-miR-452-5p, hsa-miR-423-3p, hsa-miR-1260b, hsa-miR-1915-5p, hsa-miR-335-5p, hsa-miR-520g-3p, hsa-miR-6502-3p, hsa-miR-18a-3p, hsa-miR-375-3p, hsa-miR-579-3p, hsa-miR-21-5p, hsa-miR-6881-3p, hsa-miR-490-5p,
hsa-miR-4495, hsa-miR-4665-5p, hsa-miR-3606-5p, hsa-miR-2861, hsa-miR-4488, hsa-miR-101-3p, hsa-miR-6791-5p, hsa-miR-3646, hsa-miR-522-3p, hsa-miR-6780a-3p, hsa-miR-216a-5p, hsa-miR-4505, hsa-miR-6751-5p, hsa-miR-670-3p, hsa-miR-7-5p, hsa-miR-6503-5p, hsa-miR-6838-5p, hsa-miR-27a-3p, hsa-miR-187-3p, hsa-miR-5586-3p, hsa-miR-6073, hsa-miR-328-3p, hsa-miR-1286, hsa-miR-6824-3p, hsa-miR-106a-5p,
hsa-miR-6846-5p, hsa-miR-3620-3p, hsa-miR-17-5p, hsa-miR-548t-5p, hsa-miR-567, hsa-miR-5584-5p, hsa-miR-4697-5p, hsa-miR-3926, hsa-miR-548ad-3p, hsa-miR-497-5p, hsa-miR-874-3p, hsa-miR-5093, hsa-miR-518c-5p, hsa-miR-98-5p, hsa-miR-297, hsa-miR-6504-3p, hsa-miR-24-3p, hsa-miR-6889-5p, hsa-miR-4796-3p, hsa-miR-4772-3p, hsa-miR-5582-3p, hsa-miR-922, hsa-miR-4661-3p, hsa-miR-3116, hsa-miR-144-3p,
hsa-miR-1229-5p, hsa-miR-6817-3p, hsa-miR-4308, hsa-miR-10a-5p, hsa-miR-5011-5p, hsa-miR-1228-5p, hsa-miR-2467-3p, hsa-miR-224-3p, hsa-miR-3677-5p, hsa-miR-3919, hsa-miR-4749-5p, hsa-miR-197-5p, hsa-miR-650, hsa-miR-4781-5p, hsa-miR-3152-3p, hsa-miR-6873-3p, hsa-miR-4795-5p, hsa-miR-4793-5p, hsa-miR-330-5p, hsa-miR-203a-3p, hsa-miR-2276-3p, hsa-miR-4709-3p, hsa-miR-19a-3p, hsa-miR-125b-5p, hsa-miR-302d-5p,
hsa-miR-571, hsa-miR-2681-3p, hsa-miR-548f-3p, hsa-let-7d-5p, hsa-miR-7152-3p, hsa-let-7a-5p, hsa-miR-6731-5p, hsa-miR-525-5p, hsa-miR-3714, hsa-miR-873-5p, hsa-miR-181b-5p, hsa-miR-298, hsa-miR-3616-5p, hsa-miR-4259, hsa-miR-890, hsa-miR-4722-5p, hsa-miR-548az-3p, hsa-miR-4484, hsa-miR-545-5p, hsa-miR-3662
